Organism: Rattus norvegicus
Source: Rat Genome Database disease ontology annotations
Evidence codes: ISO sequence orthology

Genes annotated directly (1):
- Kmt2d (lysine methyltransferase 2D): ISO from ClinVar PMID:27993330

Disease: posterior fossa group B ependymoma
A posterior fossa ependymoma that arises in the posterior fossa with characteristic DNA methylation patterns including retention of nuclear H3 p.K28me3 (K27me3) expression, absence of CpG island hypermethylation, absence of global DNA hypomethylation, and absence of EZHIP overexpression.
Identifier: DOID:0081255
Synonyms: Posterior fossa group B (PFB) ependymoma
Parent terms: is a posterior fossa ependymoma
